# Increased Lung Adenoma Incidence MP:0002048

Organism: Mus musculus
Source: Enrichr library MGI Mammalian Phenotype Level 4 2024
Set type: genes associated with a phenotype
Resource: http://www.informatics.jax.org/

Genes (29):
Tbrg1, Tnk1, Becn1, F3, Smad9, Cep57, Xpc, Slc33a1, Fen1, Lzts1, Scrib, Braf, Trp53, Xpa, Rassf1, Kras, Cdkn2c, Trp73, Tpx2, Nkx2-9, Gprc5a, Cbx7, TP63, Ppp2r1a, Klf14,
Btg3, Tsc2, Ogg1, Ssbp2
